microRNA set: ESYT2
Species: Homo sapiens
Database: miEAA, miRTarBase mature

microRNAs (65):
- hsa-miR-122-5p
- hsa-miR-124-3p
- hsa-miR-1245b-3p
- hsa-miR-1267
- hsa-miR-1269a
- hsa-miR-1269b
- hsa-miR-1288-3p
- hsa-miR-143-5p
- hsa-miR-193b-3p
- hsa-miR-1976
- hsa-miR-21-5p
- hsa-miR-24-3p
- hsa-miR-298
- hsa-miR-3135b
- hsa-miR-3158-5p
- hsa-miR-3171
- hsa-miR-3199
- hsa-miR-329-3p
- hsa-miR-34a-5p
- hsa-miR-362-3p
- hsa-miR-3652
- hsa-miR-3654
- hsa-miR-365a-5p
- hsa-miR-365b-5p
- hsa-miR-3664-5p
- hsa-miR-367-5p
- hsa-miR-378a-3p
- hsa-miR-378b
- hsa-miR-378c
- hsa-miR-378d
- hsa-miR-378e
- hsa-miR-378f
- hsa-miR-378h
- hsa-miR-378i
- hsa-miR-3941
- hsa-miR-422a
- hsa-miR-4284
- hsa-miR-4330
- hsa-miR-4418
- hsa-miR-4423-5p
- hsa-miR-4430
- hsa-miR-4438
- hsa-miR-4466
- hsa-miR-4515
- hsa-miR-4672
- hsa-miR-4722-3p
- hsa-miR-4740-3p
- hsa-miR-4740-5p
- hsa-miR-504-3p
- hsa-miR-509-3-5p
- hsa-miR-509-5p
- hsa-miR-5698
- hsa-miR-603
- hsa-miR-6499-3p
- hsa-miR-6501-5p
- hsa-miR-6727-3p
- hsa-miR-6747-3p
- hsa-miR-675-5p
- hsa-miR-6757-3p
- hsa-miR-6778-3p
- hsa-miR-7151-3p
- hsa-miR-744-3p
- hsa-miR-8052
- hsa-miR-8057
- hsa-miR-8485
